Relations of Homo sapiens APEH in curated interaction databases, through Pathway Commons

APEH interacts with APEX1 (BioGRID) [PMID 28986522]; ARL13B (BioGRID) [PMID 35844135]; BRCA1 (BioGRID) [PMID 26831064]; C3orf62 (IntAct) [PMID 35016035]; CAND1 (BioGRID) [PMID 22863883]; CARS1 (BioGRID) [PMID 22863883]; CNOT7 (BioGRID) [PMID 26344197]; CTTN (BioGRID) [PMID 22863883]; DNAJA2 (BioGRID) [PMID 33957083]; DNAJC7 (BioGRID) [PMID 33957083]; DNM1L (BioGRID) [PMID 22863883]; DPP3 (BioGRID) [PMID 33961781]; ELP1 (BioGRID) [PMID 35831314]; EZH2 (BioGRID) [PMID 36517590]; FAM90A1 (IntAct) [PMID 35016035]; FKBP9 (BioGRID) [PMID 35831314]; GARS1 (BioGRID) [PMID 22863883]; GSK3B (BioGRID) [PMID 30711629]; H1-10 (BioGRID) [PMID 22863883]; H1-2 (BioGRID) [PMID 22863883]; HDAC4 (BioGRID) [PMID 27684187]; HLA-B (IntAct) [PMID 17353931]; HNF4A (BIND) [PMID 14988562]; HSPA1A (BioGRID) [PMID 32687490]; HSPA1B (BioGRID) [PMID 32687490].
APEH interacts with HSPA4L (BioGRID) [PMID 22863883]; HSPA7 (BioGRID) [PMID 32687490]; HSPA8 (BioGRID) [PMID 32687490]; IFTAP (IntAct) [PMID 35016035]; IPO7 (BioGRID) [PMID 22863883]; IST1 (IntAct/BioGRID/HPRD) [PMID 16189514, 25416956, 32296183, 32814053]; ITFG1 (BioGRID) [PMID 25437307]; JMJD6 (BioGRID) [PMID 22863883]; KARS1 (BioGRID) [PMID 22863883]; LAMP2 (BioGRID) [PMID 22863883]; LGALS8 (IntAct/BioGRID) [PMID 25416956, 31515488]; LRRK2 (IntAct) [PMID 31046837]; MAP1B (BioGRID) [PMID 35777956]; MAPT (BioGRID) [PMID 36634849]; MAX (BIND) [PMID 12808131]; MCC (IntAct) [PMID 17353931]; MOV10 (BioGRID) [PMID 22658674]; MPRIP (BioGRID) [PMID 33961781]; NHLRC2 (BioGRID) [PMID 31594818]; NMI (BioGRID) [PMID 22863883]; NTRK1 (BioGRID) [PMID 25921289]; NUTM2F (IntAct) [PMID 35016035]; NXF1 (BioGRID) [PMID 22658674]; PAWR (BioGRID) [PMID 22863883]; PCNA (IntAct) [PMID 26030842].
APEH interacts with PDCD4 (BioGRID) [PMID 35831314]; PFKL (BioGRID) [PMID 26344197]; PFKM (BioGRID) [PMID 26344197]; POLE3 (BioGRID) [PMID 35831314]; PPM1G (BioGRID) [PMID 22863883]; PREPL (BioGRID) [PMID 22939629]; PRKN (BioGRID) [PMID 35256949, 35509820, 35987950]; PRNP (IntAct/BioGRID) [PMID 29791485, 36543142]; PSMD2 (BioGRID) [PMID 35831314]; RABGAP1 (BioGRID) [PMID 35831314]; RACK1 (BioGRID) [PMID 35271311]; RMC1 (IntAct/BioGRID) [PMID 33144569]; RUNX1 (IntAct) [PMID 35914814]; SAR1B (BioGRID) [PMID 35271311]; SERPINE2 (BioGRID) [PMID 22863883]; SHBG (BIND/BioGRID/HPRD) [PMID 15862967]; SHMT1 (BioGRID) [PMID 22863883]; SHMT2 (BioGRID) [PMID 22863883]; SNX6 (BioGRID) [PMID 22863883]; SRRT (BioGRID) [PMID 35831314]; SRSF1 (BioGRID) [PMID 35831314]; STAT1 (BioGRID) [PMID 22863883]; SUZ12 (IntAct) [PMID 35016035]; TARS1 (BioGRID) [PMID 22863883]; TAX1BP1 (BioGRID) [PMID 33545068].
APEH interacts with TBCD (BioGRID) [PMID 22863883]; TEX101 (IntAct/BioGRID) [PMID 30097533]; TMEM276 (BioGRID) [PMID 22863883]; TMEM62 (IntAct/HPRD) [PMID 16169070]; TNIP1 (BioGRID) [PMID 36898370]; TOLLIP (BioGRID) [PMID 22863883]; TOP3B (BioGRID) [PMID 35748872]; TP53 (BioGRID) [PMID 32807901]; TRAF3 (BioGRID) [PMID 34745083]; TRIM67 (BioGRID) [PMID 36215168]; UBA5 (IntAct/BioGRID/HPRD) [PMID 16189514]; USP39 (BioGRID) [PMID 26344197]; VPS26A (BioGRID) [PMID 22863883]; WASF2 (BioGRID) [PMID 35831314]; ZDHHC5 (IntAct) [PMID 31402609]; ZFTRAF1 (BioGRID) [PMID 22863883]; ZRANB1 (BioGRID) [PMID 35944360]; ZYX (BioGRID) [PMID 22863883].